Relations of Homo sapiens PCNX3 in curated interaction databases, through Pathway Commons

PCNX3 interacts with AGRN (BioGRID) [PMID 29872149]; ATP2B2 (IntAct/BioGRID) [PMID 28514442, 33961781]; C3orf52 (BioGRID) [PMID 33961781]; CDC42 (BioGRID) [PMID 31871319]; CHRNA7 (BioGRID) [PMID 33961781]; CHRNB1 (BioGRID) [PMID 33961781]; CLRN2 (BioGRID) [PMID 33961781]; CYP19A1 (BioGRID) [PMID 33961781]; DIRAS3 (BioGRID) [PMID 34079125]; ENTREP1 (IntAct/BioGRID) [PMID 26186194, 28514442, 33961781, 34927784]; ENTREP3 (IntAct/BioGRID) [PMID 28514442]; ESR1 (IntAct/BioGRID) [PMID 31527615]; FCER1A (BioGRID) [PMID 33961781]; GABRA6 (IntAct/BioGRID) [PMID 28514442]; GJA1 (BioGRID) [PMID 34079125]; HCST (BioGRID) [PMID 33961781]; HTR3A (IntAct/BioGRID) [PMID 28514442, 33961781]; KCNA2 (BioGRID) [PMID 33961781]; KCNC3 (BioGRID) [PMID 33961781]; KCNE3 (BioGRID) [PMID 33961781]; KCNK18 (BioGRID) [PMID 33961781]; LIMA1 (IntAct/BioGRID) [PMID 26496610]; LRRTM1 (IntAct/BioGRID) [PMID 28514442, 33961781]; MARCHF4 (BioGRID) [PMID 33961781]; MRAP2 (IntAct/BioGRID) [PMID 28514442].
PCNX3 interacts with MS4A15 (BioGRID) [PMID 33961781]; NAT8B (BioGRID) [PMID 33961781]; OCLN (BioGRID) [PMID 34079125]; OR10H2 (BioGRID) [PMID 33961781]; PCDHAC2 (IntAct/BioGRID) [PMID 28514442]; PIGH (BioGRID) [PMID 33961781]; PIGO (BioGRID) [PMID 33961781]; POPDC2 (BioGRID) [PMID 26186194]; PTH1R (IntAct/BioGRID) [PMID 26186194, 28514442]; RAET1L (BioGRID) [PMID 33961781]; RHOB (BioGRID) [PMID 31871319, 34079125]; RHOD (BioGRID) [PMID 31871319]; RHOG (BioGRID) [PMID 31871319]; RHOJ (BioGRID) [PMID 31871319]; RNF185 (IntAct/BioGRID) [PMID 28514442, 33961781]; RXFP1 (BioGRID) [PMID 33961781]; SCAP (BioGRID) [PMID 33961781]; SKP2 (BioGRID) [PMID 34237211]; SLC13A2 (IntAct/BioGRID) [PMID 28514442]; SLC17A2 (IntAct/BioGRID) [PMID 28514442, 33961781]; SLC45A2 (IntAct/BioGRID) [PMID 28514442]; SLC4A8 (IntAct/BioGRID) [PMID 28514442, 33961781]; SNIP1 (BioGRID) [PMID 30404004]; SOX2 (BioGRID) [PMID 34732716]; SVIL (BioGRID) [PMID 20309963].
PCNX3 interacts with SYNGR1 (BioGRID) [PMID 33961781]; TM2D1 (BioGRID) [PMID 33961781]; TM2D2 (IntAct/BioGRID) [PMID 28514442, 33961781]; TMEM107 (IntAct/BioGRID) [PMID 28514442]; TMEM31 (BioGRID) [PMID 33961781]; TOP3B (BioGRID) [PMID 35748872]; TRIM25 (BioGRID) [PMID 29117863]; TRPM8 (IntAct/BioGRID) [PMID 28514442, 33961781]; TSPAN15 (BioGRID) [PMID 33961781]; TSPAN17 (BioGRID) [PMID 33961781]; TTYH1 (BioGRID) [PMID 33961781]; VIRMA (BioGRID) [PMID 29507755]; YIPF3 (IntAct/BioGRID) [PMID 28514442, 33961781]; YTHDC1 (BioGRID) [PMID 34048709]; ZDHHC12 (BioGRID) [PMID 33961781]; ZNRF4 (IntAct/BioGRID) [PMID 28514442, 33961781].